histone H3 acetyltransferase activity (GO:0010484)
Mus musculus, miEAA, GO Annotations indirect mature

microRNAs (9):
- mmu-miR-344e-3p
- mmu-miR-410-3p
- mmu-miR-132-3p
- mmu-miR-20a-5p
- mmu-miR-335-3p
- mmu-miR-17-5p
- mmu-miR-590-3p
- mmu-miR-344d-3p
- mmu-miR-26a-5p
